hsa-let-7i-3p
Homo sapiens, DIANA-TarBase v9

Targets supported by HITS-CLIP (1633):
TENT5C, LOC128092249, DNAJC1, DENND2D, OGA, GPR21, CWF19L1, SLC4A8, RHPN1, BLTP1, TEAD1, SAMTOR, NUDT3, AFDN, ANXA7, THRA, ANGPTL2, C2CD2L, NCBP2, KCMF1, TMEM63B, KLHDC4, PDS5A, COBLL1, OPCML,
HERC4, NRBP1, GRN, CDK17, NHS, HSPH1, TMED8, PDCD4, PDE3A, ACSL3, TBC1D14, ENSG00000288550, ENSG00000290230, VWC2L, RBMS2, RCC1, UBA2, AP1G1, JAG1, RPLP0, RASAL1, ATF6B, SVOP, NELL2, DLD,
ZC3HAV1, PHF10, UFD1, CLK1, PCDHGA3, OSBPL6, TRIM33, FAM171A1, CACNB1, MAN1A2, MBNL1, SERPINE2, ETV3, PPIL3, POU2F1, PSAP, AMOTL1, CCNYL1, MRPS5, RABGGTA, SEC16A, BAZ2A, TRAPPC14, PCNA, NEFM,
TNS2, STRBP, WDSUB1, KDM4B, GOLGA2, PPIG, PCDHGB7, VPS54, CCPG1, GLCCI1, ENSG00000288710, DEK, GART, UBE4B, PCDHGA1, PITPNM2, ATN1, FCGBP, SMAD1, TNKS2, PTPN23, ENG, CAPRIN1, SETX, CLCN4,
SKP2, GPR3, INPP4B, NDFIP2, HSPG2, DICER1, PHIP, BMERB1, GXYLT1, MLLT6, NDUFB7, MACROH2A1, BCL11B, JAZF1, RAP1A, ACVR1, PLLP, KIFC1, SH3RF1, COL12A1, VTI1A, PTPRK, ARHGAP12, ENSG00000284431, RBL1,
H1-2, TMEM181, PDE4DIP, ASCC2, HMGCS1, GREB1L, KCNJ3, ATRNL1, ABI1, ALK, TAF4, AP2A2, MYOF, SEPTIN3, MPG, EXTL2, HIF1AN, ANKRD40, DAGLB, NFYC, MAP7D3, ADGRL2, GANAB, STRN, USP9Y,
COQ9, PPARD, MBD1, SALL2, NFIL3, SRP68, CDK19, NIPBL, SLC16A14, YWHAH, SLC25A23, MTMR4, MINK1, CLIP3, DUSP6, CLSTN2, HEATR5B, MAT2B, EPB41L3, HIVEP2, ZFHX3, EIF2AK4, RGPD6, L2HGDH, C9orf78,
NVL, RET, ATP7A, TRAF7, TLN2, OGFRL1, MRFAP1, GABRA4, DTNA, USP7, UBA52, TIGD2, MNAT1, PURA, ZNF462, ITM2A, ELMOD1, GPATCH1, UQCC1, MSI1, MSL1, NXN, HYOU1, FURIN, ICMT,
ANKRD17, PDE4B, OBSL1, ANAPC16, ZFC3H1, JARID2, PIWIL2, MYG1, ZNF76, EFTUD2, KMT2D, ENSG00000285837, ADD1, CNOT2, EHBP1L1, NRIP1, NTRK3, SYBU, STK39, MATR3, NISCH, SGIP1, PIK3CA, PFDN6, HNRNPA3,
CADPS2, NYAP2, USP46, PCDHGA9, SYN2, NCEH1, CPNE2, PAFAH1B3, CGNL1, PTP4A1, PPIP5K2, ENTR1, KDELR1, ABCA5, PCLO, GBF1, UVRAG, RETREG2, LRPAP1, PNMA1, MEMO1, RAB10, CYBRD1, RAVER2, ZNF770,
ZNF785, NCOR2, BECN1, FAR1, SUSD1, PIK3R4, LYPD6, FBXO11, SYNPO2, PTPRJ, ST3GAL5, ARFGEF1, PLXNA1, C2CD5, SNX11, ESPL1, WASF2, TLNRD1, MED22, SELENOS, MOV10, POGK, HEY1, STEAP3, GRHPR,
PRELID1, ITGAV, UTRN, DDX6, SUN1, ASAP2, PCDHGA12, MLIP, MEGF11, ZBED6, PDS5B, BAIAP3, PPP1R9A, NMNAT3, HIC2, GABRB2, GOLGA3, SEL1L3, SPATA13, PI4KA, WDR45B, HSPA1B, LMNA, NCKAP1, EMP2,
ANKS1B, DDX3Y, MEGF10, CCT6A, PCDHGA10, CSF1, LRP6, MGAT1, SH3GL2, EMSY, TMEM62, CAD, APOL2, MTCL3, CCDC88A, ZNF365, WBP11, FAM120B, VHL, APPBP2, SLC27A1, XPO1, HMGB2, ZNF445, ZFP36L2,
ITPR1, WDR83, IPCEF1, KANSL3, RASA1, HCFC1, MYPOP, ATP5MF-PTCD1, UQCRC1, AHCTF1, TRPC1, H3C3, LRP4, TMEM47, SUSD6, KDM2B, PRKAA2, FAM193A, PCDHGA5, PUS7, NCS1, XKR4, FUNDC1, PRDM10, SCP2,
ADCY9, MCFD2, C6orf120, MIF, LTBP1, AHNAK, NMT1, NCOR1, AGO4, DUS4L-BCAP29, AARS1, GRB10, ETF1, LRP1, VPS11, PSMB10, SRGAP2, CRABP1, CMTR1, ARHGAP8, PCDHGC5, SFMBT1, STARD13, MFSD11, DST,
ENY2, CAPN1, TM9SF4, NIN, TAOK1, TTC28, NKRF, VEGFA, GTF3C3, ENSG00000250349, ORC5, ARPC2, RBM25, DHRSX, ENSG00000285991, CHMP3, FYCO1, SNRNP200, GTF3C5, HERC2, APAF1, EIF3J, PDPR, INTU, PGK1,
KMT2A, CEP170B, MAP1B, CSNK1D, BRD4, TTC21B, FABP3, FGD4, RORB, ZNF184, TSPAN7, USP9X, TRIB2, OGT, PRKAA1, SYNJ1, CDK16, PITPNA, PGAP1, UCHL3, ZNF644, RUVBL1, GRAMD2B, AMER2, XPO7,
PHF12, ELOVL5, UBQLN1, EIF5B, DMXL1, ABI2, ATP5PB, TSLIG2, VAMP4, MAFG, FTSJ3, MYO18A, ZDHHC18, KAZN, GRM5, SIN3A, USP34, SNX12, KALRN, MAP2K4, PACSIN2, PPME1, MRTFB, RFC3, FBXW5,
MYCBP2, MAP1A, RELCH, ENSG00000273167, ANKRD34A, WDR35, ENSG00000285827, SLC22A15, ENSG00000290315, UGDH, PRPF38B, SBNO1, DDAH1, SLC9A1, CHD7, PRKCA, CPSF1, MAPDA, EIF5A2, DHX36, ENSG00000289694, ROBO2, ABCA2, KLHL28, H2BC11,
ENSG00000289685, MAP4K4, UQCRFS1, PRRC2B, PTPRB, GALNT7, VPS18, ZNF281, UFM1, PDE1C, KLF15, KITLG, SPTAN1, GOLIM4, DIS3L, CREBRF, DBNL, PCDHGA8, PCDH19, TANC2, ENSG00000258790, GTF2E1, MAPK1, POGLUT3, ANKHD1-EIF4EBP3,
HIPK1, H6PD, CBX6, COX19, MAF1, NDRG2, MYB, PRP4K, CCNA2, KIF23, MED31, RREB1, FILIP1, PSMD13, KDM3B, CEP112, PRPF19, PTTG1, SRSF8, NSD2, PSMA2, LRRTM2, RAD54L2, CLPTM1, CCAR2,
ECT2, PRKACB, SLC38A2, ZYX, LPCAT4, PELI2, PSMD10, ZW10, ARNT2, SRM, NLN, HTR3B, DNM1, COL1A2, TVP23A, AP2M1, FOXG1, NCOA1, NCOA2, KIF1A, DDI2, PDGFC, ANKH, HSPA12A, SEH1L,
SAP130, TRIM24, AKAP1, CNOT6, INTS1, FZD4, NAGPA, RALGAPB, RAB8B, DENND4B, SP3, JOSD2, DIS3, DCLK2, SLTM, FAM117B, ALS2, UHMK1, SLC44A2, SLF2, GIT1, ZBTB17, MARK3, SLMAP, SMAD2,
CCNQ, PRMT3, SNX29, RCOR1, FGFR1, PSMB4, CXXC5, GMPS, CDC42BPA, ZFP41, NRARP, SLC1A4, PRRX1, UBE3C, RHOB, CCNH, ENPP1, TAF6, KMT2B, MLXIPL, ZSWIM6, TUFM, ENSG00000290180, RPS6KA1, LEPR,
MADD, MRAS, SELENBP1, CACNA1A, REPS2, HCFC2, PRR5-ARHGAP8, YY1, CXXC4, KIF21A, CELA3B, ITPRIPL2, PIK3C2B, HNRNPH2, ARHGAP5, VLDLR, DGKE, VPS8, ADSL, PCDHGB6, FMNL2, ARL5B, HPCAL4, SEC22B, SLIT2,
KAT2A, CNIH1, VWA8, EDIL3, CTC1, ATRN, SEMA3C, UBA3, TOR1B, GNB2, C3orf80, NOP9, ENSG00000267261, ENSG00000255330, MRPS9, GRID2, POPDC3, BNIP3L, CDK5R1, ENSG00000256646, BTBD3, FHOD3, AGAP3, NARF, COX11,
HAS3, NBEAL1, IREB2, ACTR1B, ACVR2A, EGR4, MICAL2, ENSG00000250644, TOMM34, TMEM101, GUCD1, ENSG00000285505, GABARAPL1, RASL11A, TSC22D3, DCAF1, RNF25, CYP26A1, SLAIN2, MEF2C, STRN4, ERAP1, SPG11, IARS1, COX5A,
SRRT, TMEM59, ASAH1, ACLY, CUL4B, ITSN1, RRAS2, ZZZ3, PCDH8, PRMT1, EIPR1, SESTD1, PTPN5, ECHS1, IBTK, NCOA6, MAPK8IP3, ATP8A1, EPG5, TDP1, PTBP3, CAMK1D, MMP16, TMOD2, ZNF574,
TSC2, RANBP3L, RIPK2, FAM50B, SPECC1, ME1, KIDINS220, IPO5, SLC2A6, ACBD3, ACSL4, QRICH1, ACOT9, FAT1, PKP4, NMD3, CTNNB1, CASK, LETM1, OXSR1, WBP4, LAMB3, H3C1, ASB8, SLC8A2,
ZDBF2, GYG1, GLYR1, SLC25A25, KDM2A, C19orf47, NDRG1, ATP1A3, MTA3, CHRDL1, PPP6R3, ZC3H13, WDFY1, FNDC3B, PANX1, INO80D, NAA15, GPATCH2, PPRC1, DGCR8, CHMP4B, BAIAP2, CYP26B1, RIN2, FLRT2,
SLITRK1, ALDH1L1, EIF3K, SYT11, KLHL36, NPTX2, UBASH3B, PLXND1, ATP2B2, WDR11, ABHD12, MAST4, AIP, SASH1, DCUN1D5, SERPINH1, TBCD, DAAM1, ANKFY1, PPP1CC, PIM3, PTPRR, ZNF710, KDM5B, DHX37,
ABCE1, RBM8A, JADE3, SYT4, PRKDC, TCP1, CAPNS1, NEK9, PRPF3, KLHL13, CPNE1, PPARGC1B, DGKH, CEP250, DIAPH1, C1orf21, ATP2B3, ZBTB34, IGIP, POMK, GLG1, TJP1, TRPM7, ZBTB33, AVL9,
TENT4B, MPDZ, ARV1, GPAA1, GNB1, SLC4A1AP, PKD1, LHX2, CPEB2, HSPE1-MOB4, ENSG00000260272, ZBTB11, HSPA4, SH3BGRL2, RNLS, MYH14, NELFCD, NUP58, RSF1, RBM12, KLC2, GNAI3, RASA2, EML5, RETREG3,
GMEB2, NEXMIF, P3H4, PHC2, CORO1C, FOXP1, MAP3K2, RBBP6, SNN, OSBPL1A, CNOT6L, PPP1CB, IRAG1, MROH7-TTC4, ANK2, NUP188, SEMA6D, SBK1, SRSF11, FNBP1L, ADSS2, RBM14, PWWP3B, ATP6AP1, AP3B1,
GET4, SLC17A7, RAP1GDS1, PRC1, MALRD1, SEPTIN10, IRS1, CDV3, ARNT, NSF, DPP9, TRAK2, DOK6, CDC42, IFIH1, LAMC1, PLA2G15, EOMES, YWHAB, SSH2, PGM2L1, ATP2B1, CHML, BRF2, DSEL,
MAP2K1, FLII, ANKHD1, NUAK1, PRMT6, HADH, SORL1, GRIN1, TAOK3, FST, DYNC1I1, PER3, DUSP4, CXCL5, OTULINL, PCDHGA7, MT-ND4, DNAJA2, EYA4, TRIP6, USP15, KLHL7, WNT2B, KPNB1, JADE1,
PSMD2, ENSG00000257921, ERBIN, MYBBP1A, BCAR1, PALS1, ATXN7, CERS2, TP53BP2, LRRN1, CAMK2N1, NR3C1, HLTF, TMEM209, TBC1D1, PSIP1, PAPOLA, ZNF532, NXPE3, TRIM39-RPP21, LZTS2, ENSG00000261732, ATG10, MBTPS2, TRPS1,
C4B, SACM1L, NICOL1, CHST3, AGK, ATP1A1, EGFR, LONRF2, TNRC6C, SESN1, AP3D1, RBP1, SNF8, NDOR1, SND1, CACNA1G, EZH1, CCT2, ZNF654, ORC3, MAP4K5, ATP6V1G2-DDX39B, TF, ADAMTS7, HECTD1,
RGMB, TNPO2, ATP11A, LRP12, PLEKHB2, ABHD13, NFE2L1, ACACA, RBM10, NCOA7, ZMYM4, TRIM3, NUP160, KLHL27, VPS13C, CIPC, PLAU, MBTD1, ANP32E, MCM3, ZDHHC20, LUC7L3, MYBL2, ARHGEF9, OSR2,
GALNT2, KTI12, FKBP3, GMPPB, DSP, TAF15, KHDRBS3, SEC63, FAM199X, GMFB, CLPX, KPNA1, MACF1, DMAC2, CLIP1, MBNL2, EML2, TMEM178A, COPG2, NIPA1, ARFGEF2, FRYL, PIM2, CSMD1, CEP57,
PIP5K1A, DDX39B, DXO, USP8, HLCS, CDH7, NFIX, PAQR3, RPL13A, ENSG00000203546, CPAP, F2R, CEP170, MAPKAPK5, CTNNAL1, TRRAP, SLC25A3, PFKFB2, SNX3, UNKL, SMPDL3A, ENSG00000291313, PIAS1, CTNND1, EIF3L,
TRIM17, NPTN, ELF2, FKBP10, SERF2, ARHGAP20, REEP1, CRELD1, FEM1C, RAP2C, ENSG00000285932, PLEKHF2, MAPK3, ZDHHC17, PAM, TARDBP, ANKRD44, RAPGEF5, PSMA6, CEBPZ, ATP6V1F, PTCH1, RANBP6, RPA3, DPF2,
EHD2, COPG1, EPB41L2, DLG5, EIF4G2, BCOR, LOC128125822, DOLK, WDR43, HEATR1, KLF10, AEBP1, SLC44A1, TLN1, PCDHGB4, EGR3, HNRNPDL, PLEC, SPRED1, TAX1BP1, SECISBP2L, SLC6A15, FAM20C, SLC25A46, ARHGAP32,
NOP56, NOTCH2, TAGLN3, RAD21, TGFBR1, FKBPL, SNX4, RNF14, CRAMP1, TMEM131L, FBLN7, DCBLD1, NCAM1, CADPS, NRDC, UGGT1, DYNC1H1, SPAG9, ASPM, RALBP1, RABGAP1, UCKL1, PCDHGA6, ATG2A, ZNF106,
AP3M1, MED12, ENSG00000286239, HNRNPUL1, MTMR10, ERBB4, RSL1D1, PDE1A, HSPA13, RASAL2, RLF, CHMP2B, OGDH, MGAT4A, SLC25A28, LRP11, KRI1, PJA1, EIF2S3, RAP2A, ARID3B, SEMA4C, UBR7, PPFIA1, VPS13B,
CTCF, RNF170, HOOK1, MED12L, UBQLN2, ATP6V1A, SYNE1, DNAJC11, PCDHGB3, LMO4, PKN2, MAGI3, SIPA1L1, CSNK1A1, HUWE1, H1-5, ZMYM3, GPI, HMGB3, TBC1D24, HERC1, NCOA4, CTSD, RMND5A, TLE4,
ENSG00000288520, EXO1, YPEL5, HNRNPUL2, SPRY2, PGLS, ATP9A, TRERF1, HECTD4, AMMECR1L, FAXC, TRIM28, EIF5AL1, ENSG00000288894, RGMA, BTBD8, KPNA4, CAMK2G, UNC80, MIER3, WASHC4, ERC2, RETREG1, TTC4, ARFGAP2,
LYN, HNRNPK, NEDD1, B4GALT5, SCAMP5, CIC, ITIH5, FOXK1, EMC8, PLEKHA1, ACTB, PXK, CTTNBP2NL, C6orf62, PCDHGA11, ANKRD12, RFX3, UBA1, RASGRF2, MED13L, ENSG00000284946, COL6A1, DHX8, ENDOD1, RNH1,
KCNN4, CARMIL3, CANX, USP38, EPB41, ZBED8, FBN1, MTCL1, PCDHGB1, IGF2R, SMNDC1, FXR1, SIK2, HIF1A, MYO5A, HPS3, CCDC93, RNF24, DOP1A, PDCD6IP, DDX39A, SHB, HYCC2, ATF7IP, RSRP1,
FGF13, INPP5F, NPAS3, YY2, NNT, ENSG00000273217, FIS1, COX10, RPL37, MCF2L, LIN7A, ANAPC4, LRSAM1, SMAD7, XRN2, TSPAN3, TYMS, MAD2L1, ZBTB7B, ARMC6, ZFR, DZIP3, OSBPL11, EPC2, KCNS2,
ENSG00000289697, PLCG1, ATXN7L3, PCSK7, GNG12, KIAA0319L, LRRC7, CREM, POMGNT1, SGPP1, CASC3, FLNB, ZEB2, ERN1, TMEM130, ADGRB3, IRS2, TBL1X, BRWD3, NIBAN2, LRP1B, PTPN6, DLGAP4, FSCN1, SIRT3,
MIMS1, TMEM245, RAB23, DNAH1, PTBP2, R3HDM2, GRSF1, LRRC73, HNRNPD, VANGL1, ZER1, DIP2C, MLH3, SLC2A13, EIF3F, HEY2, TES, N4BP2, MYO1C, BIRC6, DUSP16, PRNP, CAND1, CCT7, AKAP13,
PPP6R1, PLB1, RIMS1, ABCB7, NEK6, RNF8, HOMEZ, PCDHGA2, ZNF17, ADAT1, PSMD14, E2F3, PCDHGC4, FBXW2, WDR54, HIPK2, ZC3H14, ACTN4, SERPINE1, VEZF1, CGGBP1, ANKRD50, SYNGAP1, APBB2, HIP1,
DNM3, LMNB2, ZC3H12C, MON2, COPA, RBM4B, TOM1L2, ZBTB37, DGKD, WNK3, ADAMTS19, NCAPD2, KIAA0408, DNMT1, ATRIP, SLC25A13, GRIN2B, CHMP1B, SLC7A6, AGO1, VWF, AGPAT3, ATP6V0D1, TRIM36, TMEM168,
SESN3, ABR, COX15, ATMIN, FEM1B, LPCAT2, WDR47, STXBP5L, ACSL1, BMP4, TAOK2, TET1, NBEA, SUDS3, LRBA, PICALM, LAMB2, TMEM144, GTF3C1, SPART, FNIP1, SETD3, HECW1, CYRIA, KIF5C,
USP12, DIPK1A, NF1, SLK, FNBP4, FAM43A, FGFRL1, WNK1, TTC14, NDST3, PCDHGB2, KCNV1, USP47, SEPHS1, FAT3, TIAM1, CORO1B, KANK4, PPM1E, NRGN, LHX6, SPAST, REV1, ARF3, CCN2,
ENSG00000285901, PCDHGC3, ITGA7, WDFY3, MID1IP1, TCEAL1, SPTBN4, KDM5C, PRRC2C, GNB4, UBXN7, CYFIP1, PCOLCE, FAM135A, OLFM1, GPD2, TMX2-CTNND1, ARHGAP19, ROBO1, ESR1, RWDD2A, MLXIP, PCDHGA4, RBMS1, ARHGAP19-SLIT1,
BHLHE40, DNAJB12, NUP205, WTAP, EML1, LDLRAD4, TWSG1, TOPBP1, CFAP410, DHCR24, HDAC5, ATP13A1, BAG5, RNF130, SLC4A3, PTK2B, CDKN3, SYMPK, KIRREL3, PNMA2, RAB11FIP2, ZNF337, HNRNPH3, SPRYD3, IFT57,
AGAP1, ENSG00000250424, ENDOG, TIAL1, DNAJC6, COG6, SLC30A1, GGNBP2, TBL1XR1, N4BP3, CRYZ, SAR1A, PPM1G, MTHFD1, DOP1B, SWAP70, FBXW11, RCBTB1, PI4KB, LEMD3, SALL4, ICE2, ZNF521, SAR1B, FAM120A,
SMARCA2, CACNA2D1, ZNF451, HIVEP1, VPS13A, SNAP29, IVNS1ABP, ERCC6L2, CFH, RCAN2, ATP5F1B, MYO9A, NOL4, THBS1, STMN2, GNAS, AKAP8L, PNMA3, C1S, RAPGEF6, SET, MASTL, KLHL42, ZNF415, STARD7,
MCC, SNPH, ITPRID2, EIF3A, TUBGCP2, TOX3, SORBS1, IFFO1, KCNRG, NDUFAF7, AGO2, KDM1A, PIK3IP1, ACP1, SRGAP1, REXO2, EEF1A2, DNAJB9, FUBP1, SLITRK4, PADI2, FAM91A1, MED25, UBLCP1, ZMYM2,
CPD, DMXL2, G3BP2, BMP1, CPEB4, EIF4EBP2, GLRA2, TMEM106C, UBR5, SLC22A23, SETD5, EXOC4, PTPN14, BLNK, ALAS1, EXOSC4, GARS1, SLC17A6, NRCAM, MYBL1, SCYL2, AQP1, PRKAR1A, SEC31A, PCDHGB5,
ZBTB2, EHMT2, MARCHF8, PSAT1, PTPN11, EPS15, RBM24, TTC39A, H3C11, HDAC6, DCP1A, TYW3, SAMD4B, DHX57, SGSM3, HDGFL3, NUTF2, KLHL32, ARHGEF12, ZNF189, CPEB3, KATNAL1, CDH11, CUL1, RPS10-NUDT3,
UBE4A, ZNF609, YWHAG, RGS17, KIF3A, ITM2B, SRSF3, CRIM1, PHLDA1, ERI3, ACSS2, CABLES1, FANCM, ABCC5, KDSR, TSPYL4, FRS2, RAB6B, RABGAP1L, TMF1, BSN, PPP2R2C, SLC35F5, ZNF652, PEX6,
RUBCN, RGL1, USP24, CSNK2A2, DPYSL5, NRROS, POFUT2, NCDN, PTPN4, ANKIB1, FUS, STT3A, UGP2, RC3H2, NFYA, AASDH, ASRGL1, CLOCK, ASXL1, LIN54, IQGAP1, TANC1, LMTK2, PSMB6, DAP,
CAVIN1, MAGEH1, C1QL2, GABRG1, FRY, VPS26A, DDX56, HEATR5A

Targets supported by HITS-CLIP, PAR-CLIP (121):
H4C8, YTHDF3, FNDC3A, MOB4, SF3A1, RBM39, BDNF, BTG2, CNOT3, FMR1, PCDH18, GSK3B, GRK3, CREB1, IQSEC1, CCND2, ASTN2, TULP4, GOLGA4, POP4, AGO3, RAD51C, BCL9L, ZBTB4, ARPP19,
ZFP91, HSP90AB1, INCENP, RPL5, MYH9, PPTC7, ADNP, PURB, KMT2C, FBXO33, QKI, ZNFX1, HACD3, UBAP2L, PCNX1, JUP, HSPBP1, DAZAP1, UBR3, SF3B3, PSMA4, XRCC6, LDHA, PELI1, TNPO1,
AKAP11, SPOPL, ECPAS, EIF4G1, PUM1, CDC42SE2, MTCL2, ZMYM5, WDR5, TRAPPC10, ANKRD52, ZDHHC5, SOS1, BAZ1B, FOXN2, FBXO45, UPF2, SIRT1, PLSCR1, CKAP5, PUM2, QSER1, MON1B, TENT4A, KANSL1,
PAFAH1B1, REV3L, PHTF2, SPTBN1, PPP4R3B, MTPN, GATAD2A, BRD2, CNOT1, ADIPOR2, CLTA, MB21D2, KIAA0930, TRAPPC8, RAD23B, TMEM242, ARF6, PIK3R1, PATL1, TNIK, WDR7, PRKCE, APPL1, CD164, ERGIC2,
ATP6V1E1, CUX1, VPS35, USP31, RSBN1, SEL1L, ADAM10, WDR26, G3BP1, SYNE2, NAP1L1, KCTD12, TIAM2, CLTC, ATP2A2, ZNF343, DCAF7, CEP350, EFR3A, GOLGA8A, WWP2

Targets supported by HITS-CLIP, qCLASH (12):
- SMG5 (SMG5 nonsense mediated mRNA decay factor)
- RNF40 (ring finger protein 40)
- YBX1 (Y-box binding protein 1)
- SP1 (Sp1 transcription factor)
- ZNF264 (zinc finger protein 264)
- RABL3 (RAB, member of RAS oncogene family like 3)
- SLC35F6 (solute carrier family 35 member F6)
- H1-3 (H1.3 linker histone, cluster member)
- TRIO (trio Rho guanine nucleotide exchange factor)
- GALNT14 (polypeptide N-acetylgalactosaminyltransferase 14)
- ZFP36L1 (ZFP36 like 1 zinc finger CCCH-type)
- VCP (valosin containing protein)

Targets supported by Microarrays, Western Blot (1):
- MGMT (O-6-methylguanine-DNA methyltransferase)

Targets supported by PAR-CLIP (280):
ABHD14A-ACY1, ACBD5, ACTR10, ADAR, AKAP17A, ALPI, AMD1, AMZ1, ANP32A, ARHGAP29, ARHGDIB, ARHGEF3, ARL8B, ATL3, ATOSA, ATP12A, ATP13A3, BCL2L11, BET1, BICD2, BMP8A, BRK1, BTAF1, BTF3, C1orf52,
CACNA1E, CALM2, CBFA2T2, CCDC6, CCSER2, CCT3, CD200R1, CD74, CDC50A, CDK6, CDKL5, CELF2, CEMIP2, CENPP, CERT1, CFL2, CHM, CHST7, CHURC1, CNTNAP3, COL19A1, COL3A1, COX6A1, CPS1, CPSF7,
CUL4A, CYB5B, DAG1, DAZAP2, DHX30, DNAJB1, DR1, DRC4, DUSP10, EAF1, EDEM1, EEF2K, EFNA1, EHD1, EIF2AK1, EIF2B3, EIF3CL, ELAVL1, ELOA, ELP1, EMC7, EOGT, EP300, EPC1, ERLEC1,
EWSR1, EXOC5, F13A1, FAM107B, FAM222B, FER, FERMT2, FSTL1, FYN, GABPB2, GAD2, GAL, GFM1, GID4, GNPDA2, GOLGA8B, GOLPH3L, GPAM, GSTM3, GTF3C4, H1-10, H2BC5, HDHD2, HDIP1, HEYL,
HIST1H3B, HMCN1, HSH2D, ICAM1, IER5L, IFIT5, IFT70A, INTS7, IP6K2, ITCH, ITGB5, KATNBL1, KCND1, KCND2, KCNK1, KHNYN, KPNA2, KPNA3, KYAT3, LDHB, LEPROTL1, LHFPL2, LHX4, LNPEP, LOC128125816,
LRR1, LRRC4B, M6PR, MAX, MCL1, MEF2A, METTL8, MIER2, MMADHC, MRPL30, MSL3, MT1E, MTF1, MTHFD2, MTIF2, MX2, NAA30, NAA50, NAB1, NCOA3, NDRG3, NF2, NIFK, NPTX1, NR1D2,
NR1I2, NR2F1, NUDT12, NUP155, NUP43, NUSAP1, OAZ1, OGFOD1, OGFOD2, OSBPL7, OXA1L, PANK4, PARD6B, PDPK1, PHB1, PHB2, PIM1, PIWIL1, PKN1, PLEKHM2, PNPLA2, PNPO, POLR1B, POLR2A, POLR2B,
POLR3E, POU2AF1, PPIL1, PPP1R12A, PPP1R12C, PPP1R15B, PPP2CA, PPP2CB, PRKX, PSMD5, PSMG4, PTEN, PWP2, RFC1, RICTOR, RIF1, RNF187, RPL18A, RPL22, RPL35A, RPS19, RPS20, RPS5, RRM1, RTCB,
SAP18, SCRN1, SDC2, SDHB, SEC13, SENP5, SEPTIN8, SERINC1, SF3B1, SFPQ, SIK3, SKI, SLC12A5, SLC25A44, SLC38A9, SLC39A9, SLC5A3, SLC67A2, SMARCA4, SMC1A, SMIM15, SMIM8, SNRK, SNTB2, SNX5,
SOCS1, SOX12, SPEN, SRI, STAG1, STX6, TARBP2, TBC1D25, TENT5A, TERF2, TET3, THUMPD1, TLCD3A, TLL2, TM9SF3, TMCC1, TMEM131, TMEM184B, TMEM41A, TMEM64, TMTC4, TMX3, TNFRSF10B, TNFRSF12A, TNFRSF1A,
TNRC6A, TPCN1, TRAM2, TRIM65, TRIQK, TTC13, TTC9, UBE2E1, UBP1, UBR4, UBTD2, UGCG, UHRF2, UQCRB, USP33, WARS1, WDR33, WEE1, WIPF2, WIPI2, WRNIP1, YWHAQ, YWHAZ, ZBTB38, ZHX1,
ZNF316, ZNF429, ZNF560, ZNF562, ZNF717

Targets supported by PAR-CLIP, qCLASH (2):
DDX3X LSM4

Targets supported by qCLASH (27):
RPS3A PPP3CA NIT2 HNRNPA1L2 PSMC1 MT-ND1 TNPO3 RPL14 RPS3 FZD7 ABCD3 NOLC1 IFT140 ERCC8 ATP5MC3 H2BC4 SMARCA1 H2BC7 SS18 SSH1 PTOV1 ASIC5 VASP MARF1 OTULIN
H2AC8 SF1
